Pathway: Lysophosphatidic Acid LPA2 Signalling
Species: Homo sapiens
Database: SMPDB, Enrichment Map gene sets
Identifier: SMP0063753

Genes (9):
- ADCY1 (adenylate cyclase 1)
- AKT1 (AKT serine/threonine kinase 1)
- GNB1 (G protein subunit beta 1)
- GNG2 (G protein subunit gamma 2)
- ITPR1 (inositol 1,4,5-trisphosphate receptor type 1)
- LPAR2 (lysophosphatidic acid receptor 2)
- PLCB1 (phospholipase C beta 1)
- ROCK1 (Rho associated coiled-coil containing protein kinase 1)
- SRF (serum response factor)
